Organism: Rattus norvegicus
Source: Gene Ontology annotations
Aspect: molecular function
Evidence codes: IDA direct assay; IEA electronic annotation; ISO sequence orthology; NAS non-traceable author statement

Genes annotated directly (2):
- Dlgap2 (DLG associated protein 2): enables, NAS PMID:12552131
- Guk1: enables, IDA PMID:4307347; IEA; ISO

GO term: GMP kinase activity
Catalysis of the reaction: ATP + GMP = ADP + GDP.
Identifier: GO:0004385
Parent terms: is a nucleoside monophosphate kinase activity
